Organism: Homo sapiens
Source: miEAA, miRTarBase mature

microRNAs (46):
hsa-miR-548d-5p, hsa-miR-548ak, hsa-miR-548i, hsa-miR-4650-3p, hsa-miR-548ae-5p, hsa-miR-548w, hsa-miR-155-5p, hsa-miR-192-5p, hsa-miR-193b-3p, hsa-miR-548a-5p, hsa-miR-4804-3p, hsa-miR-548j-5p, hsa-miR-5197-5p, hsa-miR-4451, hsa-miR-548as-5p, hsa-miR-578, hsa-miR-3614-3p, hsa-miR-548o-5p, hsa-miR-548ar-5p, hsa-miR-548ab, hsa-miR-548ap-5p, hsa-miR-548y, hsa-miR-183-5p, hsa-miR-379-5p, hsa-miR-548n,
hsa-miR-548aq-5p, hsa-miR-548ay-5p, hsa-miR-548b-5p, hsa-miR-3123, hsa-miR-21-5p, hsa-miR-522-3p, hsa-miR-1248, hsa-miR-3529-5p, hsa-miR-3925-5p, hsa-miR-643, hsa-miR-4720-3p, hsa-miR-548am-5p, hsa-miR-548h-5p, hsa-miR-548c-5p, hsa-miR-224-3p, hsa-miR-548au-5p, hsa-miR-548at-5p, hsa-miR-548bb-5p, hsa-miR-6832-5p, hsa-miR-559, hsa-miR-548ad-5p

microRNA set: PRRC1
